Gene list: TG(16:1(9Z)/22:5(7Z,10Z,13Z,16Z,19Z)/20:4(8Z,11Z,14Z,17Z))
Species: Homo sapiens
Database: Harmonizome dataset HMDB Metabolites of Enzymes
Link: http://www.hmdb.ca/metabolites/HMDB49024
Set type: metabolite
Association: protein-metabolite associations by manual literature curation
Measurement: association by literature curation

Genes (34):
APOA1 APOA4 APOA5 APOB APOC3 APOE CD36 CEL CES1 CETP CPT1A CPT1B CPT2 DGAT1 DGAT2 LIPA LIPC LIPE LIPF LIPG LPL MGLL MOGAT1 MOGAT2 MOGAT3
MTTP P4HB PLB1 PNLIP PNLIPRP1 PNLIPRP2 PNPLA3 PNPLA4 SLC27A1
